Organism: Homo sapiens
Source: CellMarker 2.0
Tissue: Blood
Condition: normal

Marker genes (4):
- GZMA (granzyme A): experiment (PMID 34282123)
- GZMB (granzyme B): experiment (PMID 34282123)
- NKG7 (natural killer cell granule protein 7): experiment (PMID 34282123)
- PRF1 (perforin 1): experiment (PMID 34282123)

Cell type: Terminal effector CD8+ T cell, Blood
Papers: Single-cell transcriptome and TCR profiling reveal activated and expanded T cell populations in Parkinson's disease. Cell discovery 2021 (PMID 34282123)
